Organism: Homo sapiens
Source: Enrichr library Rare Diseases GeneRIF ARCHS4 Predictions
Set type: genes associated with a disease
Resource: https://www.ncbi.nlm.nih.gov/gene/about-generif

Genes (200):
ABCC1, ABL1, ACIN1, ACTN1, ACTN4, ADAM9, AFAP1, AFF4, ANKRD52, ANO6, AP2B1, AP3D1, APLP2, APP, ARHGAP31, ARHGAP35, ARHGEF11, ATN1, ATP13A3, ATP2B4, B4GALT5, BCAR1, BCL9L, BLTP2, CALR,
CALU, CANX, CAPN2, CARM1, CAVIN1, CCAR2, CCN1, CCND1, CD276, CDC42BPB, CDC50A, CHPF2, CHST3, CKAP4, CLIC4, CLIP2, CLTC, CNOT12, COL4A2, COL6A1, CRIM1, CRTAP, CTNNA1, CTNND1, CYFIP1,
DAG1, DENND5A, DOCK1, DVL3, DYNC1H1, ECE1, EFEMP2, EHD2, EIF4G1, EPB41L2, ERF, EVC, EXT1, EXT2, FAM168B, FERMT2, FKBP10, FLII, FLNA, FN1, FNDC3B, FRMD6, FSCN1, FSTL1, FUBP3,
GALNT2, GANAB, GATAD2A, GCN1, GNA12, GNB1, GNG12, GPC1, GPR107, GTF3C1, HDLBP, HEG1, HNRNPL, HNRNPUL1, HUWE1, IGF2R, INPPL1, IPO7, ISY1-RAB43, ITGAV, ITGB1, ITGB5, KDM5C, KHSRP, KIF5B,
KIRREL1, LAMB1, LAMB2, LAMC1, LAMP1, LASP1, LMNA, LMNB2, LOXL2, LRP1, LRRC59, LTBP2, MAP4, MAPKAP1, MLEC, MMP14, MPRIP, MRC2, MYH9, MYO1C, MYO1E, MYOF, NACC1, NACC2, NCOR2,
NDST1, NFE2L1, NIBAN2, NOP9, NOTCH2, OSMR, PALM2AKAP2, PARVA, PHRF1, PIP5K1A, PKM, PLCB3, PLXNA1, PLXNB2, POFUT2, PRRC2A, PTK7, PTPN11, PTPRK, PVR, PXDC1, PXDN, RAB11FIP5, RAB35, RAD23B,
RAI14, RRBP1, SASH1, SCAF1, SDF4, SEC61A1, SELENON, SEPTIN10, SEPTIN2, SEPTIN9, SERPINH1, SH3BP4, SH3PXD2B, SHC1, SKI, SLC12A4, SLC39A7, SLC4A2, SLC7A1, SNX33, SPTBN1, SUPT6H, SYDE1, SZRD1, TAOK2,
TEAD1, TFE3, TIMP2, TJP1, TLN1, TM9SF3, TMEM63B, TNS3, TPM4, TRAM2, TRIO, TRIP12, TTYH3, UBE2H, UBE2Z, UPF1, VCL, VCP, VIM, WDR1, YAP1, YKT6, ZC3H7B, ZDHHC5, ZFP91

Set: Brain stem cancer
